Organism: Homo sapiens
Source: ChEA3 tissue library, colon
Content: genes co-expressed with the factor in samples of this tissue

Co-expressed genes (300):
CROCC, SIN3B, TUBGCP6, LZTR1, TAF1C, MAN2A2, NISCH, CCNL2, GABBR1, NPIPA1, GIGYF1, CPSF1, FLYWCH1, EML3, PTOV1, PLEKHM2, FAM193B, INPPL1, KMT2B, SNRNP70, PLCG1, TMEM259, ZSWIM8, GRAMD1A, CRAMP1,
PHF1, PCGF3, RP11-949J7.8, AGAP6, NEURL4, CLK2, SEC31B, PBX2, CLCN7, LDB1, PPP6R2, CIC, ZNF276, POFUT2, ANAPC2, NBPF8, EDC4, ATP13A1, RNF31, CRTC3, CSAD, TCF25, ATXN2L, AC138969.4, ACAP3,
WDR6, FBRSL1, PKD1P6, SYMPK, LTBP3, PACS2, ZMIZ2, HDAC7, BAG6, POLG, PRR14, RGL2, CUL9, MAN2C1, HDAC10, SF1, SYNGAP1, PIDD1, GOLGA8A, REXO1, PPP1R9B, ZNF316, CLASRP, TYK2, MYO9B,
NRBP2, EXOC7, FBRS, CSNK1E, THBS3, SLC25A28, FZR1, AKAP17A, TSC2, FAAP100, CRTC1, ZDHHC8, ANO8, EME2, GOLGA8B, PIEZO1, TTLL3, CLCN6, DENND4B, MAP2K7, STK25, SFSWAP, PILRB, CSNK1G2, BTBD2,
RP11-1212A22.4, RXRB, DEXI, RALGDS, WASH6P, MUM1, ADAMTS10, VASH1, MIB2, SSBP4, PRR12, STK36, ULK1, INTS11, RING1, DLG4, LENG8, NFKB2, EHMT2, MAPK8IP3, MLLT1, MTA1, HGS, AKAP8L, AMPD2,
INTS3, MXD4, NOTCH1, JMJD7-PLA2G4B, SUGP2, AP2A2, HSF1, SKIC2, PNKP, PCED1A, PI4KAP2, PHC1, PNPLA6, MAPK11, USP20, DVL3, CIRBP, CAMTA2, STRN4, PRRC2B, MAU2, TNK2, SELENOO, ASXL1, BRD2,
PIP5K1C, TOP3B, KIFC2, ZNF512B, POLL, DEF8, EEF1D, ZNF862, HEXD, RHOT2, KAT2A, PITPNM2, GDI1, NBPF15, DXO, LZTS2, ZNF76, PHC2, MSH5-SAPCD1, ARFGAP1, TBC1D10B, NOP53, NLGN2, CUL7, FUS,
SLC25A29, CABIN1, HDAC6, RFNG, PRRC2A, FHIP2B, DCAF8, XAB2, RBM10, NXF1, DPP7, AHDC1, USF2, DGCR8, FLII, PI4KA, ADGRB1, MLLT6, PER1, SRRM2, AP1G2, FAM229A, CAPN10, PRDM11, DGKD,
PAN2, ZFTRAF1, IQSEC1, WASH2P, ARRDC2, ATG4B, GPR162, RAB11FIP3, MADD, GGA1, EGFL8, PLA2G4B, POGZ, FBXL19, NPIPB3, GFOD3P, OTUD5, CICP14, WDR81, RP11-231C14.4, GIT1, CLUHP3, CRTC2, MNT, RIPOR1,
STK11, TBCD, MAZ, LCAT, TBC1D9B, ACIN1, ARMC5, CTBP1, SEMA4C, SLC12A4, SKI, SEPTIN9, SH3BP5, UPF1, RELT, MC1R, MGRN1, DCAF5, IRF3, SH3TC1, MAP3K3, BAHCC1, INPP5E, ADD1, WIZ,
VPS9D1, SBF1, AKT1, ZNF598, GDPD5, KDM2A, BCR, TBC1D3L, SETD1A, CLSTN3, TBKBP1, SLC26A11, TUBG2, PLD2, OGFR, ZNF335, RP11-384K6.6, RP11-274B21.3, EP400, UBXN6, VPS16, LRSAM1, PPP6R1, FAM219B, SRSF4,
MAP4K2, MARCHF9, WHRN, ATN1, YJU2B, MCM3AP, NUMA1, TRIOBP, TAFAZZIN, MZF1, MAP3K12, USP19, PRKACA, ABCA2, LMF2, HIP1R, NSUN5P1, PPP1R12C, NPIPB5, MAP3K6, CHKB-CPT1B, DGKZ, PLK3, PLEKHG2, AGAP4

Transcription factor: SGSM2 (small G protein signaling modulator 2)
